Hsp90 protein binding
Aspergillus nidulans FGSC A4, Gene Ontology annotations

Binding to Hsp90 proteins, any of a group of heat shock proteins around 90kDa in size.

Identifier: GO:0051879
Synonyms: Hsp90 binding; Hsp90 class protein binding
Parent terms: is a heat shock protein binding
Aspect: molecular function
Evidence codes: IBA biological aspect of ancestor; IEA electronic annotation

Genes annotated directly (3):
- ANIA_01282 (putative Hsc70 cochaperone (SGT)): enables, IEA
- ANIA_05438 (HSP70/90 family co-chaperone CNS1): enables, IBA; IEA
- wos2 (Hsp90 cochaperone SBA1): enables, IBA; IEA

Genes annotated directly: enables, IBA (4):
- ANIA_00135 (uncharacterized protein)
- ANIA_02417 (telomere length regulation TEL2 family protein)
- ANIA_10987 (uncharacterized protein)
- sti1 (Hsp90 cochaperone STI1)
